CANX
Homo sapiens, Harmonizome dataset Pathway Commons Protein-Protein Interactions

calnexin. This gene encodes a member of the calnexin family of molecular chaperones. The encoded protein is a calcium-binding, endoplasmic reticulum (ER)-associated protein that interacts transiently with newly synthesized N-linked glycoproteins, facilitating protein folding and assembly. It may also play a central role in the quality control of protein folding by retaining incorrectly folded protein subunits within the ER for degradation. Alternatively spliced transcript variants encoding the same protein have been described. [provided by RefSeq, Jul 2008] (NCBI Entrez Gene Database, 821)

Link: http://www.ncbi.nlm.nih.gov/gene/821
Set type: interacting protein
Association: protein-protein associations from low-throughput or high-throughput protein-protein interaction data
Measurement: association by data aggregation

Genes (1829):
AAK1, AAMP, AARS1, ABCA3, ABCC2, ABCD1, ABHD12, ABR, ACADM, ACADVL, ACAP2, ACAT1, ACHE, ACLY, ACOT11, ACOT8, ACOX1, ACSL1, ACSL3, ACSL4, ACTA2, ACTB, ACTBL2, ACTG1, ACTG2,
ACTN1, ACTN2, ACTN3, ACTN4, ADAM10, ADCY8, ADK, ADRB2, ADRM1, AFG3L2, AGER, AGK, AGL, AGO1, AGO2, AGPAT5, AGPS, AHCY, AHNAK, AHSA1, AHSG, AIDA, AIFM1, AIMP1, AKAP8L,
AKT1S1, ALAD, ALB, ALDH18A1, ALDH1L2, ALDH2, ALDH3A2, ALDH9A1, ALDOA, ALDOC, ALG1, ALYREF, AMFR, AMPD1, ANK2, ANKFY1, ANKRD11, ANO5, ANXA1, ANXA11, ANXA2, ANXA3, ANXA4, ANXA5, ANXA6,
ANXA7, ANXA9, AP1B1, AP1G1, AP1M2, AP2A1, AP2A2, AP2B1, AP2M1, AP2S1, AP3B1, AP3D1, APEH, APMAP, APOA2, APOB, APOBEC3B, APP, ARAP1, ARCN1, ARF1, ARF3, ARF4, ARFGEF1, ARFGEF2,
ARG1, ARHGAP35, ARHGAP4, ARHGAP8, ARHGEF10L, ARHGEF2, ARHGEF7, ARL1, ARL2, ARL6IP1, ARL8A, ARL8B, ARMC8, ASAH1, ASGR1, ASPH, ASPSCR1, ASS1, ATAD1, ATAD3A, ATAD3B, ATAD3C, ATF2, ATG16L1, ATG3,
ATG4B, ATG5, ATG7, ATL3, ATM, ATP1A1, ATP1A2, ATP1A3, ATP1A4, ATP1B3, ATP2A1, ATP2A2, ATP2A3, ATP2B1, ATP2B2, ATP2B3, ATP2B4, ATP4A, ATP5F1A, ATP5F1B, ATP5F1C, ATP5F1D, ATP5MF, ATP5MG, ATP5MK,
ATP5PB, ATP5PD, ATP5PF, ATP5PO, ATP6V0C, ATP6V0D1, ATP6V1A, ATP6V1B2, ATP6V1C1, ATP6V1C2, ATP6V1D, ATP6V1E1, ATP6V1G1, ATP6V1G2, ATP6V1H, ATR, ATXN10, ATXN2L, AUP1, AURKB, AZGP1, B2M, B3GNT1, BABAM2, BAG2,
BAG6, BAIAP2, BASP1, BAX, BAZ1A, BAZ1B, BCAP29, BCAP31, BCCIP, BCKDHA, BCL2L2-PABPN1, BET1, BIN1, BLOC1S5, BLOC1S6, BMI1, BRIX1, BSCL2, BSG, BUB3, BZW1, BZW2, C11orf68, C18orf32, C1QBP,
C3, CAB39, CACYBP, CAD, CADPS2, CALM1, CALML5, CALR, CALU, CAMK2D, CAND1, CAP1, CAPN2, CAPNS1, CAPRIN1, CAPZA1, CAPZB, CARD9, CARM1, CARS1, CASK, CAT, CBR1, CBR3, CCDC124,
CCDC47, CCDC50, CCDC85C, CCNC, CCND1, CCT2, CCT3, CCT4, CCT5, CCT6A, CCT7, CCT8, CD1D, CD3D, CD44, CD82, CD9, CDC37, CDC42, CDC42BPB, CDC42EP1, CDC5L, CDH1, CDIPT, CDK1,
CDK19, CDK4, CDK5, CDSN, CENPV, CEPT1, CERS1, CFL1, CFTR, CHCHD3, CHCHD6, CHD3, CHD4, CHI3L1, CHMP1A, CHMP1B, CHMP2A, CHMP5, CHP1, CHRNA5, CHTOP, CIP2A, CIRBP, CISD2, CKAP4,
CKAP5, CKB, CLCA1, CLCC1, CLGN, CLIC1, CLINT1, CLN5, CLN6, CLPB, CLPP, CLPTM1, CLPX, CLTA, CLTC, CLTCL1, CNN2, CNOT10, CNOT11, CNOT3, CNP, CNPY3, COG3, COG4, COL17A1,
COLGALT1, COMMD3, COMT, COPA, COPB1, COPB2, COPE, COPG1, COPG2, COPZ1, CORO7, COX17, COX4I1, COX5A, COX6C, COXFA4, CPNE1, CPNE3, CPSF6, CPT1A, CPT2, CRKL, CS, CSDE1, CSE1L,
CSNK1A1, CSNK2A1, CSNK2A2, CSTA, CSTB, CSTF1, CSTF3, CTNNA1, CTNNA2, CTNNB1, CTNND1, CTPS1, CTPS2, CTSA, CTSD, CTTN, CUL3, CUL4A, CUL4B, CYB5B, CYB5R3, CYC1, CYCS, CYFIP1, CYFIP2,
CYP2C8, CYP4Z2P, CYP51A1, CYRIA, CYRIB, DAD1, DAP3, DARS1, DAZAP1, DBR1, DCD, DCTN2, DCTN3, DDB1, DDOST, DDX1, DDX17, DDX20, DDX21, DDX24, DDX39A, DDX39B, DDX3X, DDX5, DDX6,
DES, DGAT2L7P, DGKK, DGKQ, DHCR24, DHCR7, DHRS7, DHRS7B, DHX15, DHX30, DHX36, DHX9, DIAPH1, DIDO1, DLAT, DLD, DLST, DNAJA1, DNAJA2, DNAJA4, DNAJB1, DNAJB11, DNAJB12, DNAJB2, DNAJB6,
DNAJB8, DNAJC10, DNAJC11, DNAJC7, DNAJC9, DNM1, DNM1L, DNM2, DNM3, DNMBP, DOCK1, DOCK5, DOCK6, DOCK8, DOK1, DOK7, DPF2, DPM1, DPYSL2, DSC2, DSC3, DSG1, DSG4, DSP, DST,
DUSP3, DUT, DYNC1H1, DYNC1I2, DYNC1LI1, DYNC1LI2, EBI3, EBNA1BP2, ECH1, ECPAS, ECSIT, EDEM1, EEF1A1, EEF1A2, EEF1B2, EEF1D, EEF1G, EEF2, EFTUD2, EGFR, EHD1, EHD4, EIF2AK2, EIF2B1, EIF2B2,
EIF2B3, EIF2B4, EIF2B5, EIF2D, EIF2S1, EIF3B, EIF3D, EIF3F, EIF3H, EIF3I, EIF4A1, EIF4A2, EIF4A3, EIF4G1, EIF4G3, EIF5A, EIF5A2, EIF5B, ELAVL1, ELMO2, ELMO3, ELOB, ELOC, EMD, ENO1,
ENO2, EPB41L2, EPDR1, EPHA2, EPHX1, EPPK1, EPRS1, EPS8, EPS8L2, EPS8L3, ERBB2, ERBB3, ERGIC1, ERGIC3, ERLEC1, ERLIN1, ERLIN2, ERO1A, ERP29, ERP44, ERRFI1, ESYT1, ESYT2, EWSR1, EXO1,
EXOC1, EXOC2, EXOC3, EXOC4, EXOC5, EXOC6, EXOC7, EXOC8, EXOSC3, EXOSC9, EZR, F7, F8, FAF2, FAM107A, FAM162A, FAM186B, FAM91A1, FANCD2, FANCI, FAR1, FASN, FAU, FBXO6, FDFT1,
FGD4, FH, FKBP8, FLCN, FLG2, FLNA, FLNB, FLOT1, FNBP1L, FNIP1, FOXK1, FOXK2, FRMPD3, FSCN1, FSHR, FTO, FTSJ3, FUBP1, FUS, FUT8, G3BP1, G3BP2, GAA, GABARAP, GABARAPL1,
GABARAPL2, GALK1, GANAB, GAPDH, GARS1, GART, GATAD2A, GBF1, GCDH, GCN1, GDI2, GDPD1, GFAP, GFM1, GFPT1, GFPT2, GID8, GIGYF1, GIGYF2, GLS, GLUD1, GLUD2, GLYR1, GM2A, GMPS,
GNA11, GNA12, GNA13, GNAI1, GNAI2, GNAI3, GNAL, GNAO1, GNAS, GNAT3, GNB1, GNB2, GNB3, GNB4, GNPAT, GOLGA2, GOLIM4, GOLPH3, GOPC, GOSR1, GOSR2, GOT2, GPAT4, GPC6, GPI,
GPRC5A, GRB2, GRB7, GRIA1, GRIN1, GRIPAP1, GRK2, GRK3, GRN, GRPEL1, GRWD1, GSK3B, GSN, GSTP1, GSTT1, GTF2I, GTF3C1, GTF3C3, GTF3C5, GTF3C6, GTPBP4, GUCY2F, GYG1, GYS1, H1-10,
H1-2, H1-4, H2AC1, H2AC4, H2BC13, H2BC21, H4C6, HACD3, HADHA, HADHB, HARS1, HAT1, HAX1, HBA2, HCFC1, HCLS1, HDAC5, HEATR1, HEATR3, HECTD1, HGS, HIGD1A, HK1, HLA-A, HLA-B,
HLA-C, HLA-E, HLA-F, HLA-G, HM13, HNRNPA0, HNRNPA1, HNRNPA2B1, HNRNPA3, HNRNPAB, HNRNPC, HNRNPD, HNRNPDL, HNRNPF, HNRNPH1, HNRNPH2, HNRNPH3, HNRNPK, HNRNPL, HNRNPM, HNRNPR, HNRNPU, HNRNPUL1, HOOK1, HPRT1,
HSD17B10, HSD17B12, HSD17B4, HSP90AA1, HSP90AA2P, HSP90AA4P, HSP90AB1, HSP90AB2P, HSP90AB4P, HSP90B1, HSPA1B, HSPA1L, HSPA2, HSPA4, HSPA4L, HSPA5, HSPA6, HSPA7, HSPA8, HSPA9, HSPB1, HSPBP1, HSPD1, HSPE1, HSPH1,
HTR3A, HTT, HUWE1, HYOU1, IARS1, IDH1, IDH2, IFIH1, IFNGR1, IGF2BP1, IGF2BP2, IGF2BP3, IGHG2, IGHM, IGKV1-5, IKBIP, IKBKB, IKBKG, ILF2, ILF3, ILKAP, IMMT, IMPDH2, IPCEF1, IPO5,
IPO7, IPO8, IPO9, IQGAP1, IQGAP2, IQGAP3, IRAK1, IRGQ, IRS4, IST1, ITGA2, ITGA6, ITGB1, ITGB2, ITGB4, ITM2B, ITM2C, ITPR3, JAG1, JAK1, JUP, KARS1, KBTBD6, KCNH2, KCTD12,
KDELR2, KEAP1, KHSRP, KIF1A, KIF20B, KIF2A, KIF4A, KIF5A, KIF5B, KIF5C, KIFC1, KLC1, KLC2, KLC4, KLHDC2, KPNA2, KPNB1, KRT1, KRT10, KRT13, KRT14, KRT16, KRT17, KRT18, KRT2,
KRT24, KRT3, KRT31, KRT33B, KRT35, KRT4, KRT5, KRT6A, KRT6B, KRT6C, KRT7, KRT71, KRT75, KRT76, KRT77, KRT78, KRT8, KRT80, KRT82, KRT85, KRT9, KRTCAP2, KSR1, KTN1, KYAT3,
L1CAM, LAGE3, LAMP1, LANCL1, LARP1, LARS1, LCP1, LCT, LDHA, LDHB, LDLR, LETM1, LETM2, LGALS3BP, LGALS7B, LGMN, LGR4, LGR5, LHCGR, LIMA1, LIN7A, LIN7C, LMAN1, LMAN2, LMBR1,
LMNA, LMO7, LPA, LPCAT1, LPCAT2, LRCH4, LRP1, LRP10, LRPAP1, LRPPRC, LRRC15, LRRC59, LRRC8C, LSM2, LUC7L2, LYAR, LYPLAL1, LZTR1, M6PR, MAD2L1, MAGED1, MAGED2, MAIP1, MAP1B, MAP2K3,
MAP2K4, MAPK1, MAPK13, MAPK14, MAPK3, MAPK7, MAPK8, MAPK8IP1, MAPK8IP3, MAPKAPK3, MAPRE1, MARCKS, MARK2, MARS1, MASP1, MAT2A, MATR3, MBD3, MBTPS1, MCCC2, MCM2, MCM3, MCM4, MCM5, MCM6,
MDH2, MDM2, MDN1, MED12, MED13, MED13L, MED14, MED15, MED16, MED17, MED20, MED23, MED24, MED25, MED26, MED27, MED29, MED4, MED8, MED9, MESD, MET, MGME1, MGST1, MICOS13,
MIF, MLF2, MLLT11, MMS19, MOGS, MON2, MOSPD2, MOV10, MPP2, MRPS14, MRPS17, MRPS18B, MRPS22, MRPS23, MRPS25, MRPS26, MRPS27, MRPS28, MRPS34, MSH2, MTA1, MTA2, MTDH, MTHFD1, MTHFD2,
MTNR1A, MTNR1B, MTOR, MTPN, MTX1, MVP, MYBBP1A, MYDGF, MYH9, MYL6, MYO1E, MYO1F, MYO7B, MYOF, NACA, NACA4P, NAF1, NAP1L1, NAP1L4, NAPG, NASP, NBR1, NCAPG, NCBP1, NCKAP1L,
NCLN, NCOA7, NCSTN, NDRG1, NDUFA13, NDUFA5, NDUFA8, NDUFAF3, NDUFAF4, NDUFS1, NDUFS2, NDUFS3, NDUFS7, NEDD4, NEK9, NELL1, NFKB1, NIBAN1, NIBAN2, NIF3L1, NIPSNAP1, NIPSNAP2, NLRX1, NME1, NME2P1,
NOC3L, NOM1, NOMO1, NOMO3, NONO, NOP2, NOP58, NPHS1, NPM1, NRAS, NRBP1, NRDC, NSDHL, NSF, NSMAF, NSMCE3, NUCLEOLIN, NUDC, NUDT1, NUDT21, NUP205, NUP210, NUP214, NUP50, NUP88,
NUP93, NXF1, OAT, OGDH, OGDHL, OLA1, OPLAH, OPRD1, OSBP, OSBPL10, OSBPL8, OSGEP, OTULINL, P4HB, PA2G4, PABPC1, PABPC3, PABPC4, PABPN1, PACS1, PAICS, PAIP2, PARP1, PCBD1, PCBP1,
PCBP2, PCMT1, PCNA, PCYOX1, PDCD4, PDCD6, PDCD6IP, PDHA1, PDHB, PDIA3, PDIA4, PDIA6, PDS5A, PDS5B, PDXK, PEBP1, PELO, PFKL, PFKP, PFN1, PFN2, PGAM1, PGAM2, PGAM5, PGK1,
PGRMC1, PGRMC2, PHB1, PHB2, PHGDH, PHLDA1, PI4KA, PIGK, PIK3C2B, PIK3CA, PIK3CB, PIK3R1, PIK3R2, PIK3R3, PIKFYVE, PIN1, PIP, PITPNA, PITPNB, PKD2, PKDREJ, PKM, PKN2, PKP1, PKP2,
PLA2G4A, PLA2G4B, PLAA, PLEC, PLEK2, PLEKHA2, PLEKHA5, PLEKHA7, PLEKHF2, PLEKHG3, PLEKHH1, PLIN3, PLOD1, PLOD3, PLP1, PLRG1, PLS1, PLS3, PMP22, PNKD, POF1B, POLD1, POLDIP2, POLR2A, POLR2B,
POLR2E, POLR2H, POMP, PON2, POTEKP, PPA1, PPA2, PPIA, PPIB, PPIF, PPM1A, PPM1G, PPP1CA, PPP1CB, PPP1CC, PPP1R7, PPP1R9B, PPP2CA, PPP2CB, PPP2R1A, PPP2R1B, PPP2R2A, PPP2R2B, PPP2R5C, PPP2R5E,
PPP3CB, PPP4R3A, PPP5C, PPP6C, PPP6R3, PPT1, PRAF2, PRDX1, PRDX2, PRDX3, PRDX4, PRDX5, PRDX6, PRKAB1, PRKACA, PRKACB, PRKAG1, PRKAR2A, PRKCD, PRKCI, PRKCSH, PRKD1, PRKDC, PRMT1, PRMT5,
PRPF19, PRPF38B, PRPF39, PRPF6, PRPF8, PRPH, PRR4, PRRC2C, PSAP, PSEN1, PSMA1, PSMA6, PSMB1, PSMB2, PSMB5, PSMB6, PSMC2, PSMC3, PSMC4, PSMC5, PSMC6, PSMD1, PSMD11, PSMD12, PSMD13,
PSMD14, PSMD2, PSMD3, PSMD6, PSMD7, PSPC1, PTBP1, PTCD3, PTGES2, PTGIR, PTK2, PTK2B, PTOV1, PTP4A1, PTPN1, PTPRD, PTPRF, PTRH2, PUF60, PURA, PWP1, PYCR2, PYGL, QARS, QPCT,
RAB10, RAB11A, RAB11B, RAB11FIP5, RAB13, RAB14, RAB15, RAB17, RAB18, RAB19, RAB1A, RAB1B, RAB21, RAB23, RAB2A, RAB2B, RAB33B, RAB35, RAB39A, RAB3GAP1, RAB43, RAB4A, RAB5A, RAB5B, RAB5C,
RAB6A, RAB7A, RAB8A, RAB9A, RABAC1, RABEP1, RABL3, RABL6, RAC1, RACGAP1, RACK1, RAD23A, RAD23B, RAE1, RAI14, RALA, RALB, RAN, RANBP1, RANBP17, RANBP2, RANBP6, RANBP9, RANGAP1, RAP1A,
RAP1GDS1, RAP2B, RAPGEF4, RARS1, RASL11A, RBBP4, RBBP6, RBBP7, RBM14, RBM25, RBM28, RBM34, RBM39, RBM4B, RBMX, RBMXL2, RBP4, RBX1, RCBTB1, RCC2, RCN1, RCN2, RDH11, RDH13, RDX,
RFC1, RFC2, RFC3, RFC4, RFT1, RHBDD2, RHEB, RHOA, RHOC, RHOT1, RHOT2, RIF1, RIMS1, RINT1, RMND1, RNASE1, RNF2, RNH1, RNPEP, RO60, RPA1, RPA2, RPA3, RPL10, RPL10A,
RPL10L, RPL11, RPL12, RPL13, RPL13A, RPL14, RPL15, RPL17, RPL18, RPL19, RPL21, RPL22, RPL23, RPL23A, RPL24, RPL26, RPL27, RPL28, RPL29, RPL3, RPL30, RPL31, RPL34, RPL35, RPL35A,
RPL36, RPL4, RPL5, RPL6, RPL7, RPL7A, RPL8, RPLP0, RPLP1, RPLP2, RPN1, RPN2, RPS10, RPS11, RPS13, RPS14, RPS15, RPS15A, RPS16, RPS17, RPS18, RPS19, RPS2, RPS20, RPS23,
RPS24, RPS25, RPS26P11, RPS27, RPS28, RPS3, RPS3A, RPS4X, RPS5, RPS6, RPS6KA1, RPS6KA2, RPS6KA3, RPS6KA5, RPS7, RPS8, RPS9, RPSA, RPTN, RRAS2, RRM1, RRP1, RSF1, RSL1D1, RSU1,
RTCB, RTN3, RTN4, RTRAF, RUVBL1, RUVBL2, RYK, S100A10, S100A11, S100A14, S100A16, S100A2, S100A8, S100A9, SACM1L, SAMHD1, SAR1A, SART3, SCAMP1, SCAMP2, SCAMP3, SCARB2, SCCPDH, SCFD1, SCFD2,
SCO2, SCP2, SCYL1, SDF2, SDF2L1, SDF4, SDHA, SDHB, SEC22B, SEC23A, SEC23B, SEC24A, SEC24B, SEC24C, SEC31A, SEC61A1, SEC61B, SEC63, SEL1L, SEPTIN10, SEPTIN11, SEPTIN14, SEPTIN2, SEPTIN7, SEPTIN8,
SEPTIN9, SERAC1, SERBP1, SERP1, SERPINA1, SERPINB13, SERPINB2, SERPINB3, SERPINB4, SERPINB8, SERPINF2, SERPINH1, SF3A1, SF3B3, SF3B4, SFN, SFPQ, SFT2D3, SFXN1, SFXN3, SGK3, SGPL1, SH3BP1, SHB, SHC1,
SHMT2, SIGMAR1, SIRT7, SKP1, SLC16A1, SLC1A5, SLC25A1, SLC25A10, SLC25A11, SLC25A12, SLC25A13, SLC25A18, SLC25A19, SLC25A21, SLC25A22, SLC25A24, SLC25A3, SLC25A33, SLC25A4, SLC25A5, SLC25A6, SLC2A1, SLC30A9, SLC37A4, SLC39A7,
SLC3A2, SLC4A1, SLC6A4, SLC7A5, SLIRP, SMAD2, SMAD4, SMARCA4, SMARCB1, SMARCC1, SMARCC2, SMC1A, SMC2, SMC3, SMC4, SMURF2, SNAP23, SNF8, SNHG32, SNPH, SNRNP200, SNRNP27, SNRNP70, SNRPA, SNRPB,
SNRPC, SNRPD1, SNRPD2, SNRPD3, SNRPE, SNRPF, SNRPG, SNX1, SNX12, SNX13, SNX14, SNX2, SNX3, SNX4, SNX5, SOAT1, SPAG5, SPECC1L, SPRR1A, SPTAN1, SPTBN1, SPTBN4, SPTLC1, SPTLC2, SQOR,
SQSTM1, SRP14, SRP68, SRP72, SRPRA, SRPRB, SRRT, SRSF1, SRSF10, SRSF11, SRSF2, SRSF3, SRSF4, SRSF5, SRSF6, SRSF7, SSB, SSBP1, SSR1, SSR3, SSR4, ST13, STAG1, STAM, STAMBPL1,
STARD10, STARD5, STAT1, STAT2, STAT3, STAU1, STBD1, STEAP3, STIP1, STOML2, STRAP, STRBP, STT3A, STT3B, STUB1, STX12, STX16, STX17, STX18, STX3, STX4, STX5, STXBP2, STXBP3, SUCLA2,
SUMO2, SUN1, SUN2, SUPT16H, SURF4, SUSD1, SUZ12, SV2A, SVIP, SWAP70, SYK, SYNCRIP, SYNE2, SYNGR1, SYNJ2BP, TACSTD2, TAF15, TAGLN2, TAP1, TAP2, TAPBP, TARDBP, TARS1, TARS2, TBC1D15,
TBC1D2B, TBC1D4, TBCD, TBXA2R, TCF3, TCP1, TEC, TECR, TENM3, TEX10, TF, TFG, TFRC, TG, TGM1, TGM3, THEM6, THOC2, THOC6, TIA1, TIAL1, TIAM1, TIMM10, TIMM13, TIMM21,
TIMM23, TIMM50, TIMM9, TIMMDC1, TJP1, TJP2, TJP3, TKT, TLN1, TLN2, TM9SF1, TM9SF2, TM9SF4, TMC1, TMED10, TMED2, TMED9, TMEM109, TMEM160, TMEM161A, TMEM205, TMEM33, TMOD3, TMPO, TMX1,
TMX2, TMX3, TMX4, TNFAIP2, TNFAIP8, TNFRSF1A, TNPO1, TNPO2, TNPO3, TNRC6B, TNS2, TOM1, TOMM20, TOMM22, TOMM70, TOP1, TOR1A, TOR1AIP1, TP53, TP53BP2, TPI1, TPM1, TPM3, TPM4, TPP1,
TPX2, TRA2A, TRAF6, TRAFD1, TRAP1, TRAPPC3, TRAPPC4, TRIM21, TRIM24, TRIM28, TRIM45, TRIP13, TRPV4, TRRAP, TSHR, TSLIG3A, TSR2, TTBK2, TTC1, TTI1, TTR, TUBA1A, TUBA1B, TUBA1C, TUBA4A,
TUBAL3, TUBB, TUBB1, TUBB2A, TUBB2B, TUBB3, TUBB4A, TUBB4B, TUBB6, TUBB8, TUFM, TUT4, TXLNA, TXLNG, TXN, TXNDC5, U2AF1, U2AF2, U2SURP, UBA1, UBA5, UBA52, UBA7, UBASH3B, UBC,
UBE2C, UBE2S, UBE3C, UBL4A, UBXN4, UBXN6, UCHL3, UFL1, UHRF1, ULK3, UNC45A, UNC80, UNC93B1, UQCRC1, UQCRC2, URGCP, USE1, USH1C, USP15, USP19, USP7, USP8, USP9X, VAC14, VAMP3,
VAMP7, VAMP8, VAPA, VAPB, VARS1, VASP, VAT1, VAV2, VCP, VDAC1, VDAC2, VDAC3, VIM, VIPAS39, VPS13A, VPS16, VPS18, VPS25, VPS26A, VPS28, VPS29, VPS33A, VPS33B, VPS35, VPS36,
VPS37B, VPS4A, VPS4B, VPS51, VSIG8, VTA1, VTI1A, VTN, WASF2, WASHC2A, WASHC5, WASL, WBP2, WDR11, WDR45B, WDR5, WDR6, WDR62, WDR77, WFS1, WRNIP1, WSB1, WWOX, XPNPEP3, XPO1,
XPO4, XPO5, XPO7, XPOT, XRCC4, XRCC5, XRCC6, XRN2, YAE1, YBX1, YBX3, YIPF3, YME1L1, YTHDC2, YTHDF1, YWHAB, YWHAE, YWHAG, YWHAQ, YWHAZ, ZFPL1, ZFYVE1, ZMPSTE24, ZNF638, ZNG1F,
ZNRF4, ZW10, ZWILCH, ZWINT
